Transcription factor: NAC050 (AT3G10480) (part 2 of 3)
Species: Arabidopsis thaliana
Database: AGRIS AtRegNet

DAP-seq targets, PMID 27203113, continued:
AT2G46170, AT2G46190, AT2G46308, AT2G46455, AT2G46494, AT2G46495, AT2G46550, AT2G46600, AT2G46690, AT2G46780, AT2G46850, AT2G46910, AT2G46940, AT2G47010, AT2G47090, AT2G47360, AT2G47560, AT2G47670, AT2G47870, AT2G48030, AT2G48090, AT3G01030, AT3G01085, AT3G01190, AT3G01270,
AT3G01310, AT3G01311, AT3G01319, AT3G01322, AT3G01324, AT3G01430, AT3G01490, AT3G01513, AT3G01660, AT3G01705, AT3G01750, AT3G01760, AT3G01830, AT3G01870, AT3G01880, AT3G01890, AT3G01950, AT3G02100, AT3G02120, AT3G02125, AT3G02280, AT3G02480, AT3G02500, AT3G02590, AT3G02650,
AT3G02670, AT3G02810, AT3G03000, AT3G03080, AT3G03270, AT3G03405, AT3G03440, AT3G03510, AT3G03776, AT3G03790, AT3G03870, AT3G03880, AT3G03920, AT3G03930, AT3G03970, AT3G04050, AT3G04150, AT3G04200, AT3G04220, AT3G04330, AT3G04360, AT3G04470, AT3G04540, AT3G04590, AT3G04660,
AT3G04715, AT3G04750, AT3G04900, AT3G04997, AT3G05130, AT3G05150, AT3G05170, AT3G05193, AT3G05260, AT3G05320, AT3G05327, AT3G05350, AT3G05390, AT3G05440, AT3G05460, AT3G05470, AT3G05540, AT3G05600, AT3G05602, AT3G05610, AT3G05620, AT3G05640, AT3G05685, AT3G05741, AT3G05746,
AT3G05770, AT3G05810, AT3G05858, AT3G05950, AT3G06070, AT3G06125, AT3G06210, AT3G06220, AT3G06280, AT3G06390, AT3G06470, AT3G06520, AT3G06530, AT3G06590, AT3G06640, AT3G06780, AT3G06880, AT3G06990, AT3G07000, AT3G07070, AT3G07120, AT3G07195, AT3G07230, AT3G07250, AT3G07310,
AT3G07500, AT3G07620, AT3G07810, AT3G07820, AT3G07830, AT3G07840, AT3G07870, AT3G08670, AT3G08762, AT3G08780, AT3G08870, AT3G09020, AT3G09032, AT3G09085, AT3G09130, AT3G09160, AT3G09320, AT3G09330, AT3G09375, AT3G09405, AT3G09510, AT3G09550, AT3G09830, AT3G09930, AT3G09960,
AT3G10240, AT3G10290, AT3G10320, AT3G10350, AT3G10430, AT3G10460, AT3G10470, AT3G10540, AT3G10585, AT3G10590, AT3G10680, AT3G10820, AT3G10840, AT3G10910, AT3G10912, AT3G10986, AT3G10990, AT3G11130, AT3G11280, AT3G11285, AT3G11300, AT3G11320, AT3G11350, AT3G11380, AT3G11385,
AT3G11390, AT3G11405, AT3G11415, AT3G11490, AT3G11600, AT3G11640, AT3G11673, AT3G11680, AT3G11773, AT3G12190, AT3G12420, AT3G12540, AT3G12710, AT3G12775, AT3G12850, AT3G12955, AT3G13010, AT3G13040, AT3G13130, AT3G13228, AT3G13229, AT3G13403, AT3G13430, AT3G13432, AT3G13480,
AT3G13500, AT3G13590, AT3G13600, AT3G13610, AT3G13630, AT3G13680, AT3G13700, AT3G13800, AT3G13820, AT3G13825, AT3G13840, AT3G13845, AT3G13882, AT3G13900, AT3G13910, AT3G13980, AT3G14100, AT3G14170, AT3G14172, AT3G14250, AT3G14280, AT3G14320, AT3G14360, AT3G14380, AT3G14452,
AT3G14480, AT3G14515, AT3G14517, AT3G14520, AT3G14710, AT3G14760, AT3G14800, AT3G14855, AT3G14960, AT3G14970, AT3G15040, AT3G15110, AT3G15115, AT3G15240, AT3G15280, AT3G15300, AT3G15330, AT3G15350, AT3G15440, AT3G15490, AT3G15534, AT3G15570, AT3G15700, AT3G15720, AT3G15770,
AT3G15860, AT3G15940, AT3G15960, AT3G16175, AT3G16180, AT3G16200, AT3G16210, AT3G16350, AT3G16370, AT3G16415, AT3G16510, AT3G16555, AT3G16600, AT3G16650, AT3G16660, AT3G16680, AT3G16850, AT3G16851, AT3G16880, AT3G17050, AT3G17080, AT3G17110, AT3G17225, AT3G17265, AT3G17270,
AT3G17280, AT3G17500, AT3G17520, AT3G17540, AT3G17550, AT3G17620, AT3G17845, AT3G17900, AT3G18050, AT3G18120, AT3G18170, AT3G18180, AT3G18310, AT3G18640, AT3G18670, AT3G18720, AT3G18840, AT3G18870, AT3G18900, AT3G18950, AT3G18957, AT3G19002, AT3G19010, AT3G19055, AT3G19085,
AT3G19120, AT3G19230, AT3G19274, AT3G19320, AT3G19330, AT3G19390, AT3G19400, AT3G19410, AT3G19430, AT3G19460, AT3G19470, AT3G19500, AT3G19508, AT3G19595, AT3G19610, AT3G19615, AT3G19620, AT3G19680, AT3G19800, AT3G19850, AT3G19920, AT3G19940, AT3G20160, AT3G20200, AT3G20220,
AT3G20300, AT3G20360, AT3G20460, AT3G20510, AT3G20541, AT3G20610, AT3G20655, AT3G20700, AT3G20850, AT3G20975, AT3G20980, AT3G20990, AT3G21010, AT3G21040, AT3G21050, AT3G21080, AT3G21120, AT3G21130, AT3G21210, AT3G21300, AT3G21320, AT3G21330, AT3G21338, AT3G21340, AT3G21400,
AT3G21470, AT3G21570, AT3G21620, AT3G21660, AT3G21670, AT3G21680, AT3G21755, AT3G21781, AT3G21791, AT3G21960, AT3G22030, AT3G22080, AT3G22104, AT3G22133, AT3G22340, AT3G22410, AT3G22440, AT3G22450, AT3G22540, AT3G22560, AT3G22723, AT3G22730, AT3G22770, AT3G22920, AT3G23060,
AT3G23171, AT3G23175, AT3G23180, AT3G23190, AT3G23270, AT3G23325, AT3G23350, AT3G23360, AT3G23390, AT3G23420, AT3G23460, AT3G23480, AT3G23510, AT3G23530, AT3G23605, AT3G23685, AT3G23770, AT3G23880, AT3G23930, AT3G23950, AT3G24093, AT3G24100, AT3G24210, AT3G24216, AT3G24230,
AT3G24240, AT3G24250, AT3G24255, AT3G24260, AT3G24360, AT3G24460, AT3G24517, AT3G24530, AT3G24580, AT3G24615, AT3G24640, AT3G24690, AT3G24710, AT3G24750, AT3G24780, AT3G24850, AT3G24860, AT3G25090, AT3G25130, AT3G25182, AT3G25225, AT3G25260, AT3G25280, AT3G25290, AT3G25450,
AT3G25460, AT3G25510, AT3G25550, AT3G25570, AT3G25572, AT3G25573, AT3G25577, AT3G25597, AT3G25600, AT3G25610, AT3G25630, AT3G25670, AT3G25960, AT3G26050, AT3G26130, AT3G26140, AT3G26350, AT3G26390, AT3G26470, AT3G26490, AT3G26511, AT3G26540, AT3G26580, AT3G26612, AT3G26782,
AT3G26805, AT3G26820, AT3G26880, AT3G26935, AT3G26960, AT3G26990, AT3G27030, AT3G27090, AT3G27095, AT3G27150, AT3G27210, AT3G27230, AT3G27321, AT3G27327, AT3G27328, AT3G27331, AT3G27400, AT3G27630, AT3G27770, AT3G27865, AT3G27880, AT3G27900, AT3G27950, AT3G27965, AT3G27997,
AT3G28010, AT3G28020, AT3G28040, AT3G28140, AT3G28160, AT3G28170, AT3G28190, AT3G28193, AT3G28223, AT3G28330, AT3G28420, AT3G28490, AT3G28510, AT3G28560, AT3G28570, AT3G28580, AT3G28590, AT3G28600, AT3G28610, AT3G28705, AT3G28770, AT3G28780, AT3G28790, AT3G28850, AT3G28918,
AT3G28940, AT3G28950, AT3G28980, AT3G29050, AT3G29060, AT3G29153, AT3G29156, AT3G29300, AT3G29340, AT3G29560, AT3G29572, AT3G29618, AT3G29630, AT3G29635, AT3G29720, AT3G29725, AT3G29769, AT3G29779, AT3G29783, AT3G29788, AT3G29800, AT3G30145, AT3G30160, AT3G30212, AT3G30214,
AT3G30250, AT3G30280, AT3G30335, AT3G30410, AT3G30440, AT3G30520, AT3G30570, AT3G30630, AT3G30705, AT3G30714, AT3G30716, AT3G30717, AT3G30727, AT3G30805, AT3G30813, AT3G30820, AT3G30840, AT3G30841, AT3G30843, AT3G30875, AT3G31068, AT3G31317, AT3G31365, AT3G31395, AT3G31400,
AT3G31950, AT3G31970, AT3G32021, AT3G32050, AT3G32116, AT3G32383, AT3G32387, AT3G32897, AT3G32925, AT3G32930, AT3G32966, AT3G33058, AT3G33070, AT3G33154, AT3G33163, AT3G33193, AT3G33565, AT3G41345, AT3G41979, AT3G42047, AT3G42233, AT3G42386, AT3G42390, AT3G42430, AT3G42466,
AT3G42474, AT3G42520, AT3G42550, AT3G42570, AT3G42622, AT3G42645, AT3G42680, AT3G42711, AT3G42770, AT3G42780, AT3G42786, AT3G42792, AT3G42798, AT3G42800, AT3G42820, AT3G42886, AT3G42890, AT3G42900, AT3G43090, AT3G43120, AT3G43170, AT3G43180, AT3G43220, AT3G43240, AT3G43291,
AT3G43358, AT3G43400, AT3G43430, AT3G43524, AT3G43622, AT3G43670, AT3G43710, AT3G43750, AT3G43760, AT3G43820, AT3G43835, AT3G43840, AT3G43850, AT3G43870, AT3G43910, AT3G43930, AT3G43970, AT3G44005, AT3G44006, AT3G44060, AT3G44091, AT3G44093, AT3G44100, AT3G44117, AT3G44180,
AT3G44190, AT3G44262, AT3G44326, AT3G44380, AT3G44400, AT3G44510, AT3G44605, AT3G44620, AT3G44630, AT3G44705, AT3G44717, AT3G44755, AT3G44757, AT3G44760, AT3G44780, AT3G44796, AT3G44800, AT3G44810, AT3G44840, AT3G44935, AT3G44960, AT3G44970, AT3G44980, AT3G45050, AT3G45110,
AT3G45120, AT3G45220, AT3G45253, AT3G45310, AT3G45330, AT3G45390, AT3G45400, AT3G45460, AT3G45480, AT3G45500, AT3G45510, AT3G45525, AT3G45540, AT3G45560, AT3G45570, AT3G45577, AT3G45670, AT3G45680, AT3G45710, AT3G45730, AT3G45760, AT3G45790, AT3G45800, AT3G45810, AT3G45850,
AT3G45930, AT3G45935, AT3G45940, AT3G45965, AT3G46050, AT3G46070, AT3G46080, AT3G46160, AT3G46170, AT3G46260, AT3G46280, AT3G46340, AT3G46360, AT3G46380, AT3G46384, AT3G46400, AT3G46540, AT3G46650, AT3G46690, AT3G46700, AT3G46710, AT3G46730, AT3G46800, AT3G46840, AT3G46850,
AT3G46860, AT3G46870, AT3G46890, AT3G46901, AT3G46910, AT3G47030, AT3G47040, AT3G47080, AT3G47180, AT3G47210, AT3G47230, AT3G47330, AT3G47400, AT3G47410, AT3G47540, AT3G47560, AT3G47610, AT3G47660, AT3G47875, AT3G47940, AT3G48209, AT3G48220, AT3G48237, AT3G48346, AT3G48390,
AT3G48450, AT3G48760, AT3G48790, AT3G48830, AT3G48940, AT3G48950, AT3G49051, AT3G49055, AT3G49070, AT3G49150, AT3G49200, AT3G49210, AT3G49270, AT3G49300, AT3G49305, AT3G49340, AT3G49410, AT3G49480, AT3G49520, AT3G49540, AT3G49810, AT3G49832, AT3G49930, AT3G49950, AT3G49970,
AT3G50010, AT3G50030, AT3G50120, AT3G50180, AT3G50190, AT3G50230, AT3G50250, AT3G50270, AT3G50280, AT3G50290, AT3G50295, AT3G50300, AT3G50337, AT3G50376, AT3G50390, AT3G50400, AT3G50420, AT3G50560, AT3G50610, AT3G50640, AT3G50651, AT3G50674, AT3G50695, AT3G50710, AT3G50730,
AT3G50755, AT3G50810, AT3G50880, AT3G50900, AT3G51050, AT3G51150, AT3G51190, AT3G51220, AT3G51230, AT3G51280, AT3G51325, AT3G51360, AT3G51400, AT3G51410, AT3G51670, AT3G51760, AT3G51870, AT3G51890, AT3G51930, AT3G52260, AT3G52320, AT3G52330, AT3G52350, AT3G52460, AT3G52490,
AT3G52500, AT3G52530, AT3G52700, AT3G52870, AT3G52980, AT3G52990, AT3G53040, AT3G53190, AT3G53250, AT3G53270, AT3G53330, AT3G53490, AT3G53550, AT3G53680, AT3G53810, AT3G53840, AT3G53980, AT3G53990, AT3G54000, AT3G54060, AT3G54100, AT3G54130, AT3G54290, AT3G54390, AT3G54410,
AT3G54520, AT3G54800, AT3G54802, AT3G55080, AT3G55190, AT3G55420, AT3G55550, AT3G55590, AT3G55650, AT3G55710, AT3G55720, AT3G55810, AT3G55840, AT3G55890, AT3G55920, AT3G55930, AT3G56050, AT3G56060, AT3G56080, AT3G56180, AT3G56220, AT3G56230, AT3G56280, AT3G56350, AT3G56360,
AT3G56410, AT3G56520, AT3G56600, AT3G56740, AT3G56760, AT3G56790, AT3G56870, AT3G56930, AT3G57020, AT3G57100, AT3G57250, AT3G57460, AT3G57680, AT3G57710, AT3G57790, AT3G57840, AT3G57850, AT3G57950, AT3G57958, AT3G58020, AT3G58150, AT3G58210, AT3G58230, AT3G58240, AT3G58250,
AT3G58260, AT3G58270, AT3G58280, AT3G58300, AT3G58310, AT3G58320, AT3G58330, AT3G58347, AT3G58360, AT3G58390, AT3G58400, AT3G58410, AT3G58420, AT3G58430, AT3G58720, AT3G58730, AT3G58820, AT3G58830, AT3G58860, AT3G58877, AT3G58920, AT3G58975, AT3G59068, AT3G59070, AT3G59110,
AT3G59130, AT3G59160, AT3G59170, AT3G59240, AT3G59260, AT3G59330, AT3G59340, AT3G59440, AT3G59450, AT3G59455, AT3G59480, AT3G59580, AT3G59620, AT3G59640, AT3G59680, AT3G59695, AT3G59710, AT3G59730, AT3G59740, AT3G59840, AT3G60060, AT3G60075, AT3G60110, AT3G60238, AT3G60270,
AT3G60328, AT3G60340, AT3G60380, AT3G60410, AT3G60420, AT3G60470, AT3G60510, AT3G60560, AT3G60610, AT3G60710, AT3G60760, AT3G60780, AT3G60960, AT3G60965, AT3G60966, AT3G60972, AT3G61035, AT3G61111, AT3G61280, AT3G61290, AT3G61300, AT3G61330, AT3G61390, AT3G61490, AT3G61500,
AT3G61560, AT3G61678, AT3G61680, AT3G61720, AT3G61790, AT3G61930, AT3G61947, AT3G61950, AT3G62070, AT3G62270, AT3G62336, AT3G62380, AT3G62430, AT3G62529, AT3G62570, AT3G62620, AT3G62630, AT3G62650, AT3G62725, AT3G62850, AT3G62890, AT3G63003, AT3G63233, AT3G63290, AT3G63320,
AT3G63360, AT3G63380, AT3G63510, AT4G00160, AT4G00232, AT4G00236, AT4G00300, AT4G00315, AT4G00390, AT4G00467, AT4G00530, AT4G00580, AT4G00600, AT4G00750, AT4G00780, AT4G00840, AT4G00870, AT4G00872, AT4G00893, AT4G00895, AT4G00920, AT4G00940, AT4G01000, AT4G01023, AT4G01110,
AT4G01130, AT4G01150, AT4G01170, AT4G01230, AT4G01290, AT4G01380, AT4G01533, AT4G01640, AT4G01670, AT4G01730, AT4G01760, AT4G01810, AT4G01960, AT4G01985, AT4G02005, AT4G02090, AT4G02100, AT4G02170, AT4G02190, AT4G02250, AT4G02320, AT4G02465, AT4G02630, AT4G02650, AT4G02740,
AT4G02800, AT4G02860, AT4G02870, AT4G02880, AT4G02920, AT4G02940, AT4G02950, AT4G03200, AT4G03220, AT4G03290, AT4G03364, AT4G03370, AT4G03380, AT4G03420, AT4G03450, AT4G03470, AT4G03620, AT4G03630, AT4G03816, AT4G03876, AT4G03930, AT4G03935, AT4G03975, AT4G04090, AT4G04100,
AT4G04170, AT4G04230, AT4G04260, AT4G04290, AT4G04296, AT4G04313, AT4G04380, AT4G04404, AT4G04405, AT4G04410, AT4G04423, AT4G04480, AT4G04545, AT4G04547, AT4G04635, AT4G04680, AT4G04690, AT4G04693, AT4G04730, AT4G04750, AT4G04972, AT4G04980, AT4G05030, AT4G05040, AT4G05071,
AT4G05095, AT4G05160, AT4G05170, AT4G05240, AT4G05260, AT4G05265, AT4G05310, AT4G05340, AT4G05370, AT4G05380, AT4G05430, AT4G05460, AT4G05494, AT4G05540, AT4G05591, AT4G05592, AT4G06479, AT4G06487, AT4G06494, AT4G06496, AT4G06510, AT4G06522, AT4G06526, AT4G06548, AT4G06550,
AT4G06557, AT4G06565, AT4G06569, AT4G06570, AT4G06594, AT4G06630, AT4G06635, AT4G06646, AT4G06654, AT4G06658, AT4G06700, AT4G06750, AT4G07454, AT4G07460, AT4G07475, AT4G07516, AT4G07670, AT4G07720, AT4G07770, AT4G07780, AT4G07806, AT4G07810, AT4G07896, AT4G07915, AT4G07932,
AT4G07950, AT4G08032, AT4G08053, AT4G08056, AT4G08071, AT4G08090, AT4G08107, AT4G08108, AT4G08135, AT4G08160, AT4G08230, AT4G08330, AT4G08351, AT4G08360, AT4G08530, AT4G08555, AT4G08596, AT4G08640, AT4G08657, AT4G08740, AT4G08760, AT4G08765, AT4G08895, AT4G08910, AT4G08949,
AT4G09090, AT4G09100, AT4G09120, AT4G09130, AT4G09300, AT4G09316, AT4G09430, AT4G09440, AT4G09450, AT4G09455, AT4G09500, AT4G09540, AT4G09690, AT4G09770, AT4G09870, AT4G09920, AT4G09930, AT4G09940, AT4G09950, AT4G09965, AT4G10000, AT4G10010, AT4G10060, AT4G10070, AT4G10140,
AT4G10200, AT4G10320, AT4G10370, AT4G10430, AT4G10480, AT4G10490, AT4G10500, AT4G10507, AT4G10510, AT4G10520, AT4G10530, AT4G10540, AT4G10596, AT4G10613, AT4G10660, AT4G10720, AT4G10820, AT4G10910, AT4G11040, AT4G11175, AT4G11300, AT4G11580, AT4G11610, AT4G11690, AT4G11700,
AT4G11730, AT4G11745, AT4G11770, AT4G11800, AT4G11810, AT4G11845, AT4G11930, AT4G11940, AT4G11950, AT4G12065, AT4G12090, AT4G12150, AT4G12160, AT4G12190, AT4G12220, AT4G12334, AT4G12370, AT4G12423, AT4G12450, AT4G12520, AT4G12617, AT4G12690, AT4G12731, AT4G12735, AT4G12740,
AT4G12930, AT4G12940, AT4G13100, AT4G13110, AT4G13180, AT4G13230, AT4G13265, AT4G13266, AT4G13440, AT4G13470, AT4G13490, AT4G13505, AT4G13530, AT4G13572, AT4G13590, AT4G13600, AT4G13620, AT4G13680, AT4G13820, AT4G13840, AT4G13965, AT4G14060, AT4G14225, AT4G14226, AT4G14240,
AT4G14250, AT4G14280, AT4G14320, AT4G14368, AT4G14370, AT4G14380, AT4G14390, AT4G14403, AT4G14480, AT4G14530, AT4G14610, AT4G14650, AT4G14740, AT4G14743, AT4G14815, AT4G14980, AT4G15040, AT4G15050, AT4G15060, AT4G15061, AT4G15150, AT4G15390, AT4G15420, AT4G15430, AT4G15450,
AT4G15520, AT4G15590, AT4G15610, AT4G15630, AT4G15650, AT4G15720, AT4G15740, AT4G15820, AT4G15860, AT4G15970, AT4G15980, AT4G15990, AT4G16030, AT4G16045, AT4G16050, AT4G16095, AT4G16155, AT4G16190, AT4G16200, AT4G16230, AT4G16240, AT4G16460, AT4G16490, AT4G16640, AT4G16720,
AT4G16745, AT4G16790, AT4G16855, AT4G16870, AT4G16900, AT4G16920, AT4G16935, AT4G17080, AT4G17150, AT4G17210, AT4G17250, AT4G17260, AT4G17470, AT4G17565, AT4G17610, AT4G17660, AT4G17670, AT4G17700, AT4G17713, AT4G17780, AT4G17940, AT4G17990, AT4G18000, AT4G18080, AT4G18090,
AT4G18110, AT4G18180, AT4G18255, AT4G18340, AT4G18425, AT4G18450, AT4G18540, AT4G18630, AT4G18650, AT4G18810, AT4G18920, AT4G19045, AT4G19050, AT4G19110, AT4G19112, AT4G19250, AT4G19360, AT4G19370, AT4G19410, AT4G19420, AT4G19450, AT4G19460, AT4G19500, AT4G19520, AT4G19580,
AT4G19633, AT4G19720, AT4G19730, AT4G19740, AT4G19770, AT4G19800, AT4G19820, AT4G19910, AT4G19970, AT4G19980, AT4G20040, AT4G20080, AT4G20095, AT4G20160, AT4G20190, AT4G20210, AT4G20290, AT4G20362, AT4G20420, AT4G20730, AT4G20790, AT4G20800, AT4G20820, AT4G20840, AT4G20860,
AT4G20970, AT4G21216, AT4G21250, AT4G21260, AT4G21300, AT4G21420, AT4G21437, AT4G21630, AT4G21640, AT4G21650, AT4G21700, AT4G21780, AT4G21902, AT4G21950, AT4G21970, AT4G22030, AT4G22066, AT4G22090, AT4G22265, AT4G22305, AT4G22440, AT4G22460, AT4G22470, AT4G22485, AT4G22490,
AT4G22545, AT4G22580, AT4G22592, AT4G22730, AT4G22754, AT4G22758, AT4G22790, AT4G22800, AT4G22900, AT4G22940, AT4G22980, AT4G23030, AT4G23340, AT4G23364, AT4G23440, AT4G23470, AT4G23500, AT4G23510, AT4G23515, AT4G23530, AT4G23540, AT4G23580, AT4G23720, AT4G23740, AT4G23960,
AT4G24015, AT4G24060, AT4G24100, AT4G24130, AT4G24140, AT4G24160, AT4G24170, AT4G24290, AT4G24300, AT4G24320, AT4G24480, AT4G24780, AT4G24973, AT4G24977, AT4G25070, AT4G25090, AT4G25180, AT4G25235, AT4G25300, AT4G25310, AT4G25330, AT4G25390, AT4G25580, AT4G25740, AT4G25800,
AT4G25890, AT4G25900, AT4G25930, AT4G25940, AT4G26055, AT4G26170, AT4G26350, AT4G26375, AT4G26385, AT4G26470, AT4G26483, AT4G26540, AT4G26580, AT4G26770, AT4G26830, AT4G26980, AT4G27050, AT4G27052, AT4G27190, AT4G27290, AT4G27300, AT4G27400, AT4G27435, AT4G27570, AT4G27660,
AT4G27720, AT4G27890, AT4G28000, AT4G28140, AT4G28160, AT4G28330, AT4G28370, AT4G28380, AT4G28420, AT4G28430, AT4G28460, AT4G28570, AT4G28670, AT4G28780, AT4G28790, AT4G28800, AT4G28811, AT4G28815, AT4G28890, AT4G28930, AT4G29020, AT4G29030, AT4G29050, AT4G29120, AT4G29440,
AT4G29450, AT4G29560, AT4G29600, AT4G29610, AT4G29690, AT4G29700, AT4G29710, AT4G29750, AT4G29905, AT4G29930, AT4G29970, AT4G30030, AT4G30040, AT4G30050, AT4G30170, AT4G30180, AT4G30230, AT4G30250, AT4G30260, AT4G30400, AT4G30410, AT4G30490, AT4G30650, AT4G30662, AT4G30760,
AT4G30770, AT4G30872, AT4G30910, AT4G31010, AT4G31020, AT4G31030, AT4G31080, AT4G31150, AT4G31180, AT4G31320, AT4G31330, AT4G31398, AT4G31470, AT4G31510, AT4G31615, AT4G31620, AT4G31630, AT4G31640, AT4G31650, AT4G31680, AT4G31690, AT4G31810, AT4G31890, AT4G31960, AT4G32020,
AT4G32080, AT4G32175, AT4G32230, AT4G32440, AT4G32510, AT4G32620, AT4G32670, AT4G32680, AT4G32785, AT4G33070, AT4G33150, AT4G33160, AT4G33170, AT4G33230, AT4G33290, AT4G33490, AT4G33590, AT4G33600, AT4G33666, AT4G33770, AT4G33810, AT4G33820, AT4G33830, AT4G33840, AT4G33850,
AT4G33860, AT4G33890, AT4G33900, AT4G33920, AT4G33970, AT4G34170, AT4G34215, AT4G34220, AT4G34320, AT4G34330, AT4G34380, AT4G34419, AT4G34450, AT4G34480, AT4G34555, AT4G34730, AT4G34920, AT4G34930, AT4G34950, AT4G35025, AT4G35030, AT4G35080, AT4G35120, AT4G35150, AT4G35160,
AT4G35220, AT4G35240, AT4G35295, AT4G35335, AT4G35360, AT4G35380, AT4G35589, AT4G35655, AT4G35670, AT4G35680, AT4G35733, AT4G35810, AT4G35820, AT4G35980, AT4G36170, AT4G36390, AT4G36420, AT4G36430, AT4G36460, AT4G36500, AT4G36520, AT4G36580, AT4G36610, AT4G36700, AT4G36770,
AT4G36790, AT4G36840, AT4G36860, AT4G36988, AT4G37030, AT4G37235, AT4G37240, AT4G37250, AT4G37420, AT4G37510, AT4G37560, AT4G37705, AT4G37710, AT4G37860, AT4G38340, AT4G38552, AT4G38690, AT4G38781, AT4G38825, AT4G38860, AT4G38940, AT4G38950, AT4G39020, AT4G39040, AT4G39110,
AT4G39140, AT4G39290, AT4G39360, AT4G39530, AT4G39560, AT4G39610, AT4G39670, AT4G39780, AT4G39810, AT4G39830, AT4G39840, AT4G39860, AT4G40020, AT4G40070, AT4G40080, AT59, AT5G01070, AT5G01090, AT5G01110, AT5G01140, AT5G01150, AT5G01250, AT5G01320, AT5G01380, AT5G01445,
AT5G01660, AT5G01720, AT5G01734, AT5G01790, AT5G02090, AT5G02140, AT5G02170, AT5G02180, AT5G02340, AT5G02360, AT5G02385, AT5G02450, AT5G02460, AT5G02540, AT5G02640, AT5G02660, AT5G02890, AT5G02940, AT5G02980, AT5G03000, AT5G03020, AT5G03130, AT5G03250, AT5G03377, AT5G03435,
AT5G03480, AT5G03495, AT5G03510, AT5G03550, AT5G03580, AT5G03620, AT5G03640, AT5G03668, AT5G03750, AT5G03795, AT5G03810, AT5G03858, AT5G03920, AT5G03980, AT5G03990, AT5G04000, AT5G04010, AT5G04267, AT5G04310, AT5G04390, AT5G04550, AT5G04670, AT5G04680, AT5G04690, AT5G04700,
AT5G04730, AT5G04780, AT5G04810, AT5G04830, AT5G04910, AT5G04980, AT5G05025, AT5G05070, AT5G05180, AT5G05220, AT5G05250, AT5G05280, AT5G05282, AT5G05320, AT5G05350, AT5G05420, AT5G05790, AT5G05880, AT5G05890, AT5G05900, AT5G05910, AT5G05990, AT5G06010, AT5G06270, AT5G06278,
AT5G06330, AT5G06470, AT5G06520, AT5G06570, AT5G06610, AT5G06730, AT5G06740, AT5G06790, AT5G06890, AT5G06930, AT5G06970, AT5G07090, AT5G07170, AT5G07260, AT5G07330, AT5G07380, AT5G07600, AT5G07640, AT5G07650, AT5G07760, AT5G07800, AT5G07850, AT5G07910, AT5G08010, AT5G08250,
AT5G08270, AT5G08305, AT5G08600, AT5G09280, AT5G09560, AT5G09570, AT5G09700, AT5G09760, AT5G09770, AT5G09820, AT5G09940, AT5G09960, AT5G10110, AT5G10160, AT5G10210, AT5G10540, AT5G10590, AT5G10620, AT5G10660, AT5G10690, AT5G10730, AT5G10760, AT5G11070, AT5G11140, AT5G11242,
AT5G11290, AT5G11325, AT5G11400, AT5G11410, AT5G11412, AT5G11480, AT5G11610, AT5G11730, AT5G11820, AT5G11830, AT5G11840, AT5G11930, AT5G11990, AT5G12070, AT5G12100, AT5G12280, AT5G12300, AT5G12340, AT5G12420, AT5G12890, AT5G12900, AT5G12920, AT5G13100, AT5G13130, AT5G13140,
AT5G13181, AT5G13210, AT5G13240, AT5G13250, AT5G13350, AT5G13380, AT5G13548, AT5G13610, AT5G13810, AT5G13940, AT5G14011, AT5G14020, AT5G14090, AT5G14130, AT5G14160, AT5G14410, AT5G14560, AT5G14602, AT5G14610, AT5G14690, AT5G14860, AT5G14890, AT5G14980, AT5G14990, AT5G14995,
AT5G15000, AT5G15070, AT5G15110, AT5G15120, AT5G15140, AT5G15340, AT5G15390, AT5G15480, AT5G15560, AT5G15570, AT5G15700, AT5G15948, AT5G16090, AT5G16100, AT5G16235, AT5G16240, AT5G16280, AT5G16286, AT5G16330, AT5G16350, AT5G16360, AT5G16410, AT5G16430, AT5G16470, AT5G16500,
AT5G16640, AT5G16720, AT5G16730, AT5G16930, AT5G16960, AT5G17010, AT5G17080, AT5G17100, AT5G17120, AT5G17130, AT5G17200, AT5G17270, AT5G17340, AT5G17500, AT5G17580, AT5G17590, AT5G17600, AT5G17720, AT5G17725, AT5G17730, AT5G17740, AT5G17760, AT5G17830, AT5G17970, AT5G17980,
AT5G18030, AT5G18090, AT5G18130, AT5G18150, AT5G18160, AT5G18180, AT5G18220, AT5G18310, AT5G18320, AT5G18340, AT5G18350, AT5G18407, AT5G18420, AT5G18450, AT5G18510, AT5G18661, AT5G18840, AT5G18850, AT5G18910, AT5G18970, AT5G18980, AT5G19095, AT5G19170, AT5G19190, AT5G19390,
AT5G19473, AT5G19540, AT5G19640, AT5G19700, AT5G19740, AT5G19860, AT5G20060, AT5G20080, AT5G20181, AT5G20220, AT5G20310, AT5G20370, AT5G20430, AT5G20440, AT5G20700, AT5G20885, AT5G20940, AT5G21030, AT5G21050, AT5G21080, AT5G21125, AT5G21280, AT5G21940, AT5G21950, AT5G22080,
AT5G22100, AT5G22180, AT5G22210, AT5G22270, AT5G22310, AT5G22390, AT5G22470, AT5G22490, AT5G22550, AT5G22555, AT5G22730, AT5G22850, AT5G22870, AT5G22930, AT5G22960, AT5G23100, AT5G23110, AT5G23180, AT5G23212, AT5G23360, AT5G23390, AT5G23400, AT5G23413, AT5G23510, AT5G23520,
AT5G23870, AT5G23920, AT5G23970, AT5G23989, AT5G24010, AT5G24040, AT5G24050, AT5G24070, AT5G24080, AT5G24100, AT5G24180, AT5G24190, AT5G24200, AT5G24370, AT5G24390, AT5G24430, AT5G24450, AT5G24570, AT5G24640, AT5G24740, AT5G24790, AT5G24840, AT5G24870, AT5G24879, AT5G24940,
AT5G24970, AT5G25040, AT5G25102, AT5G25260, AT5G25280, AT5G25305, AT5G25320, AT5G25340, AT5G25360, AT5G25400, AT5G25420, AT5G25430, AT5G25440, AT5G25470, AT5G25500, AT5G25530, AT5G25754, AT5G25840, AT5G25850, AT5G25930, AT5G25955, AT5G26010, AT5G26080, AT5G26100, AT5G26114,
AT5G26130, AT5G26150, AT5G26250, AT5G26260, AT5G26300, AT5G26330, AT5G26582, AT5G26630, AT5G26692, AT5G26717, AT5G27010, AT5G27020, AT5G27043, AT5G27095, AT5G27140, AT5G27220, AT5G27230, AT5G27310, AT5G27460, AT5G27510, AT5G27830, AT5G27850, AT5G27870, AT5G27889, AT5G27900,
AT5G27920, AT5G27930, AT5G27945, AT5G27967, AT5G28050, AT5G28145, AT5G28190, AT5G28210, AT5G28253, AT5G28285, AT5G28295, AT5G28300, AT5G28310, AT5G28405, AT5G28410, AT5G28469, AT5G28470, AT5G28480, AT5G28524, AT5G28525, AT5G28605, AT5G28620, AT5G28635, AT5G28637, AT5G28690,
AT5G28776, AT5G28865, AT5G28870, AT5G28885, AT5G28894, AT5G28931, AT5G28935, AT5G29015, AT5G29024, AT5G29029, AT5G29060, AT5G29090, AT5G29210, AT5G29560, AT5G29562, AT5G29577, AT5G29629, AT5G30269, AT5G31032, AT5G31122, AT5G31637, AT5G31702, AT5G32112, AT5G32433, AT5G32597,
AT5G32605, AT5G32850, AT5G32900, AT5G32925, AT5G32975, AT5G33100, AT5G33175, AT5G33285, AT5G33350, AT5G33355, AT5G33370, AT5G33421, AT5G33441, AT5G33533, AT5G34460, AT5G34500, AT5G34832, AT5G34835, AT5G34839, AT5G34841, AT5G34846, AT5G34854, AT5G34857, AT5G34864, AT5G34865
